Organism: Candida albicans SC5314
Source: Gene Ontology annotations
Aspect: molecular function
Evidence codes: IEA electronic annotation; IMP mutant phenotype

Genes annotated directly (2):
- KCS1: enables, IMP PMID:37913846; IEA
- VIP1: enables, IMP PMID:37913846

Genes annotated directly: enables, IEA (22):
ADO1, CAALFM_C105650WA, CAALFM_C105980WA, CAALFM_C204340CA, CAALFM_C301570WA, CAALFM_C401090CA, CAALFM_C402620CA, CAALFM_C700580CA, CAALFM_CR04230WA, GUT1, IPK2, LCB4, MEC1, PIKA, PIKALPHA, PRO1, RBK1, STT4, TEL1, TOR1, URK1, XKS1

Further genes annotated to more specific terms (160):
ADK1, AKL1, ARG5,6, ARO1, ATG1, BCK1, BUB1, BUD16, BUD32, CAALFM_C102320CA, CAALFM_C103470CA, CAALFM_C104780CA, CAALFM_C105370CA, CAALFM_C106360WA, CAALFM_C107640CA, CAALFM_C110280CA, CAALFM_C110950CA, CAALFM_C111080WA, CAALFM_C111790WA, CAALFM_C200790CA, CAALFM_C202290CA, CAALFM_C203760CA, CAALFM_C207530CA, CAALFM_C208380CA, CAALFM_C210060CA,
CAALFM_C210700CA, CAALFM_C300790WA, CAALFM_C302260CA, CAALFM_C302690CA, CAALFM_C303840CA, CAALFM_C305300CA, CAALFM_C306110CA, CAALFM_C503150WA, CAALFM_C505130CA, CAALFM_C601750CA, CAALFM_C602160WA, CAALFM_C602190CA, CAALFM_C602980CA, CAALFM_C700060CA, CAALFM_C701320WA, CAALFM_C702220CA, CAALFM_CR03740CA, CAALFM_CR06040WA, CAALFM_CR06450WA, CAALFM_CR07700WA, CAALFM_CR08550WA, CAK1, CBK1, CCN1, CDC15,
CDC28, CDC5, CDC6, CDC7, CEK1, CEK2, CHK1, CKA1, CKA2, CLA4, CLG1, CLN3, CMK1, CMK2, CRK1, CSK1, CST20, CWR1, DAK2, DBF2, DBF4, DUN1, ENV7, ERG12, ERG8,
FAB1, FPK1, FRK1, FUN31, GAL1, GCN2, GIN4, GLK1, GLK4, GUK1, HBR1, HGC1, HOG1, HOM3, HOM6, HRK1, HRR25, HSL1, HST7, HXK1, HXK2, IME2, IPK1, IPL1, IRE1,
KIN2, KIN28, KIN3, KNS1, KSP1, LIG1, MET14, MKC1, MKK2, MOB2, MPS1, MSS4, NIK1, NPR1, PAN3, PBS2, PDK2, PFK1, PFK2, PFK26, PGK1, PHO85, PKC1, PKH2, PKH3,
POM1, POS5, PRK1, PRR2, PTK2, RAD53, RCK2, RIM11, RIM111, RIM15, RIO2, RTK1, SAK1, SCH9, SHA3, SKY1, SKY2, SLN1, SNF1, SSK2, SSN3, STE11, SWE1, THI20, TPK1,
TPK2, URA6, VPS15, VPS34, YAK1, YCK2, YCK22, YNK1, YPD1, YPK1

GO term: kinase activity
Catalysis of the transfer of a phosphate group, usually from ATP, to a substrate molecule.
Identifier: GO:0016301
Synonyms: phosphokinase activity
Parent terms: is a transferase activity, transferring phosphorus-containing groups
Child terms with annotated genes: lipid kinase activity (9); NAD+ kinase activity (2); acetylglutamate kinase activity (1); adenylylsulfate kinase activity (1); choline kinase activity (1); dephospho-CoA kinase activity (2); dolichol kinase activity (1); ethanolamine kinase activity (2); glycerol kinase activity (1); glycerone kinase activity (1); mevalonate kinase activity (2); pantothenate kinase activity (1); phosphoglycerate kinase activity (1); phosphomevalonate kinase activity (1); protein kinase activity (116); shikimate kinase activity (1); pyridoxal kinase activity (2); riboflavin kinase activity (1); hydroxymethylpyrimidine kinase activity (1); phosphomethylpyrimidine kinase activity (1); carbohydrate kinase activity (15); amino acid kinase activity (3); nucleobase-containing compound kinase activity (13); NADH kinase activity (1); gluconokinase activity (1); ribosylnicotinamide kinase activity (1); nicotinate riboside kinase activity (1); inositol phosphate kinase activity (4)
